PMC3003336__F4
Homo sapiens, Harmonizome dataset PFOCR Pathway Figure Associations 2024

FLCN pathway (Pathway Figure Optical Character Recognition, )

Study: PMC3003336
Link: https://pfocr.wikipathways.org/figures/PMC3003336__F4.html
Set type: pathway
Association: protein-pathway associations extracted from figures in published literature
Measurement: association by literature curation

Genes (7):
- BAD (BCL2 associated agonist of cell death)
- FLCN (folliculin)
- FNIP1 (folliculin interacting protein 1)
- FNIP2 (folliculin interacting protein 2)
- PTEN (phosphatase and tensin homolog)
- TSC1 (TSC complex subunit 1)
- TSC2 (TSC complex subunit 2)
